Organism: Homo sapiens
Source: GTRD 20.06 (part 3 of 10)
Method: at least one ChIP-seq meta-cluster of the factor in the promoter, -1000 to +100 bp from the transcription start site

Bound genes, continued:
COX5B COX5BP2 COX6A1 COX6B1 COX6B1P6 COX6B1P7 COX6B2 COX6C COX6CP13 COX6CP15 COX6CP18 COX6CP5 COX6CP7 COX6CP8 COX7A1 COX7A2 COX7A2L COX7B COX7C COX7CP3 COX8A COXFA4 COXFA4L2 COXFA4L3 CP
CPA3 CPA4 CPA5 CPA6 CPAMD8 CPAP CPB1 CPB2 CPB2-AS1 CPD CPE CPEB1 CPEB1-AS1 CPEB2 CPEB2-DT CPEB3 CPEB4 CPED1 CPLANE1 CPLANE2 CPLX2 CPLX3 CPM CPN2 CPNE1
CPNE2 CPNE3 CPNE4 CPNE5 CPNE7 CPNE8 CPNE9 CPO CPOX CPPED1 CPQ CPS1 CPS1-IT1 CPSF1 CPSF2 CPSF3 CPSF4 CPSF6 CPSF7 CPT1A CPT1B CPT1C CPT2 CPTP CPVL
CPXM1 CPXM2 CPZ CR1L CR559946.1 CR559946.2 CRABP2 CRACD CRACDL CRACR2A CRACR2B CRADD CRAMP1 CRAT CRAT37 CRB1 CRB2 CRB3 CRB3P1 CRBN CRCP CRCT1 CREB1 CREB3 CREB3L1
CREB3L2 CREB3L2-AS1 CREB3L4 CREB5 CREBBP CREBL2 CREBRF CREBZF CREG1 CREG2 CRELD1 CRELD2 CREM CRHBP CRHR1 CRIM1 CRIM1-DT CRIP1 CRIP2 CRIP3 CRIPT CRIPTO CRISP3 CRISPLD1 CRISPLD2
CRK CRKL CRLF1 CRLF2 CRLF3 CRLS1 CRMP1 CRNKL1 CROCC CROCCP2 CROCCP3 CROT CRPPA CRPPA-AS1 CRTAM CRTAP CRTC1 CRTC2 CRTC3 CRTC3-AS1 CRY1 CRY2 CRYAB CRYBA2 CRYBB1
CRYBB2 CRYBB2P1 CRYBG1 CRYBG2 CRYBG3 CRYGC CRYGEP CRYGGP CRYGN CRYGS CRYL1 CRYM CRYZ CRYZL1 CRYZL2P CRYZL2P-SEC16B CS CSAD CSAG1 CSAG4 CSDE1 CSE1L CSE1L-DT CSF1 CSF1R
CSF2 CSF2RA CSF2RB CSF3 CSGALNACT1 CSGALNACT1-AS1 CSGALNACT2 CSGALNACT2-DT CSHL1 CSK CSKMT CSMD1 CSMD2 CSMD3 CSNK1A1 CSNK1A1L CSNK1D CSNK1E CSNK1G1 CSNK1G2 CSNK1G2-AS1 CSNK1G3 CSNK2A1 CSNK2A2 CSNK2B
CSP2 CSPG4 CSPG5 CSPP1 CSRNP1 CSRNP2 CSRNP3 CSRP1 CSRP1-AS1 CSRP2 CST2 CST3 CST5 CST6 CST7 CST9 CST9L CST9LP2 CSTA CSTB CSTBP1 CSTF1 CSTF2 CSTF2T CSTF3
CSTF3-DT CSTP2 CSTPP1 CT45A1 CT55 CT62 CT66 CT69 CT70 CT75 CTAGE3P CTB-30L5.1 CTBP1 CTBP1-AS CTBP1-DT CTBP2 CTBP2P4 CTBS CTC1 CTCF CTCFL CTDNEP1 CTDP1 CTDP1-DT CTDSP1
CTDSP2 CTDSPL CTDSPL2 CTF1 CTH CTHRC1 CTIF CTLA4 CTNNA1 CTNNA1-AS1 CTNNA2 CTNNA3 CTNNAL1 CTNNB1 CTNNBIP1 CTNNBL1 CTNND1 CTNND2 CTNS CTPS1 CTPS2 CTR9 CTRB1 CTRB2 CTSA
CTSB CTSC CTSD CTSE CTSF CTSH CTSK CTSL CTSO CTSS CTSV CTSZ CTTN CTTNBP2 CTTNBP2NL CTU1 CTU2 CTXN1 CTXN2 CTXND2 CU104787.1 CUEDC1 CUEDC2 CUL1 CUL2
CUL3 CUL4A CUL4B CUL5 CUL7 CUL9 CUTA CUTALP CUTC CUX1 CUZD1 CWC15 CWC22 CWC25 CWC27 CWF19L1 CWF19L2 CWH43 CX3CL1 CXADR CXCL1 CXCL10 CXCL11 CXCL13 CXCL14
CXCL16 CXCL17 CXCL2 CXCL3 CXCL6 CXCL8 CXCR3 CXCR4 CXCR6 CXorf38 CXorf58 CXXC1 CXXC4 CXXC4-AS1 CXXC5 CXXC5-AS1 CYB561 CYB561A3 CYB561D1 CYB561D2 CYB5A CYB5B CYB5D1 CYB5D2 CYB5R1
CYB5R2 CYB5R3 CYB5R4 CYB5R5 CYBA CYBC1 CYBRD1 CYC1 CYCS CYCSP2 CYCSP5 CYFIP1 CYFIP2 CYGB CYLD CYLD-AS1 CYMP CYP11A1 CYP11B2 CYP17A1 CYP17A1-AS1 CYP19A1 CYP1A1 CYP1B1 CYP1B1-AS1
CYP1D1P CYP20A1 CYP21A1P CYP21A2 CYP24A1 CYP26A1 CYP26B1 CYP27A1 CYP27B1 CYP2A7 CYP2AB1P CYP2C23P CYP2C8 CYP2E1 CYP2J2 CYP2R1 CYP2S1 CYP2T1P CYP2U1 CYP2U1-AS1 CYP2W1 CYP39A1 CYP3A43 CYP3A5 CYP46A1
CYP4A11 CYP4A44P CYP4B1 CYP4F11 CYP4F12 CYP4F3 CYP4F8 CYP4V2 CYP4X1 CYP4Z1 CYP4Z2P CYP51A1 CYP51A1-AS1 CYP7B1 CYP8B1 CYREN CYRIA CYRIB CYS1 CYSLTR1 CYSLTR2 CYSRT1 CYSTM1 CYTH1 CYTH2
CYTH3 CYTH4 CYTIP CYTL1 CYTOR CZIB CZIB-DT D2HGDH DAAM1 DAAM2 DAB1 DAB1-AS1 DAB2 DAB2IP DACH1 DACH2 DACT1 DACT3 DACT3-AS1 DAD1 DAG1 DAGLA DAGLB DALRD3 DANCR
DAND5 DANT2 DAO DAOA DAP DAP-DT DAP3 DAPK1 DAPK2 DAPK3 DAPL1 DAPP1 DARS1 DARS1-AS1 DARS2 DAW1 DAXX DAZAP1 DAZAP2 DBF4 DBF4B DBH-AS1 DBI DBIL5P DBN1
DBNDD1 DBNDD2 DBNL DBP DBR1 DBT DBX1 DBX2 DCAF1 DCAF10 DCAF11 DCAF12 DCAF12L1 DCAF13 DCAF13P1 DCAF15 DCAF16 DCAF17 DCAF4 DCAF5 DCAF6 DCAF7 DCAF8 DCAF8-DT DCAKD
DCBLD1 DCBLD2 DCDC1 DCDC2 DCDC2B DCHS1 DCK DCLK1 DCLK2 DCLRE1A DCLRE1B DCLRE1C DCN DCP1A DCP1B DCP2 DCPH1 DCPS DCST2 DCSTAMP DCT DCTD DCTN1 DCTN2 DCTN3
DCTN4 DCTN5 DCTN6 DCTN6-DT DCTPP1 DCUN1D1 DCUN1D2 DCUN1D3 DCUN1D4 DCUN1D5 DCXR DCXR-DT DDA1 DDAH1 DDAH2 DDB1 DDB2 DDC DDC-AS1 DDHD1 DDHD1-DT DDHD2 DDI2 DDIAS DDIT3
DDIT4 DDIT4-AS1 DDN DDN-AS1 DDO DDOST DDR1 DDR2 DDRGK1 DDX1 DDX10 DDX10P1 DDX11 DDX11-AS1 DDX17 DDX18 DDX18P1 DDX18P2 DDX19A DDX19A-DT DDX19B DDX20 DDX20P1 DDX21 DDX23
DDX24 DDX25 DDX27 DDX28 DDX31 DDX39A DDX39B DDX39B-AS1 DDX39BP2 DDX3P2 DDX3X DDX3Y DDX41 DDX42 DDX43P2 DDX46 DDX47 DDX49 DDX5 DDX50 DDX51 DDX52 DDX54 DDX55 DDX56
DDX59 DDX59-AS1 DDX5P1 DDX6 DDX60 DDX60L DEAF1 DECR1 DECR2 DEDD DEDD2 DEF6 DEF8 DEFB112 DEFB121 DEFB122 DEFB124 DEFB127 DEFB130C DEFB130D DEFB132 DEFB134 DEFB135 DEGS1 DEGS2
DEK DELE1 DELEC1 DEMA1 DENND10 DENND11 DENND1A DENND1B DENND1C DENND2A DENND2B DENND2C DENND2D DENND3 DENND3-AS1 DENND4A DENND4B DENND4C DENND5A DENND5B DENND5B-AS1 DENND6A DENND6A-DT DENND6B DENR
DEPDC1 DEPDC1-AS1 DEPDC1B DEPDC4 DEPDC5 DEPDC7 DEPP1 DEPTOR DERA DERL1 DERL2 DERL3 DES DESI1 DESI2 DET1 DEUP1 DEXI DFFA DFFB DGAT1 DGAT2 DGAT2-DT DGAT2L6 DGAT2L7P
DGCR2 DGCR6L DGCR8 DGKA DGKB DGKD DGKE DGKG DGKH DGKI DGKQ DGKZ DGLUCY DGUOK DGUOK-AS1 DHCR24 DHCR7 DHCR7-DT DHDDS DHDH DHFR DHFR2 DHH-AS1 DHODH DHPS
DHRS1 DHRS11 DHRS12 DHRS13 DHRS3 DHRS4 DHRS4-AS1 DHRS4L1 DHRS4L2 DHRS7 DHRS7B DHRS9 DHTKD1 DHX15 DHX16 DHX29 DHX30 DHX32 DHX33 DHX34 DHX35 DHX36 DHX37 DHX38 DHX40
DHX40P1 DHX57 DHX58 DHX8 DHX9 DIABLO DIAPH1 DIAPH1-AS1 DIAPH2 DIAPH2-AS1 DIAPH3 DICER1 DICER1-AS1 DIDO1 DIMT1 DIMT1P1 DIO1 DIO2 DIO2-AS1 DIP2A DIP2B DIP2C DIP2C-AS1 DIP2C-AS2 DIPK1A
DIPK1B DIPK2A DIPK2B DIRAS2 DIRC3 DIS3 DIS3L DIS3L-AS1 DIS3L2 DISC1 DISP1 DISP2 DISP3 DIXDC1 DKC1 DKFZP434A062 DKK1 DKK2 DKK3 DKKL1 DLAT DLC1 DLD DLEC1 DLEU2
DLG1 DLG1-AS1 DLG2 DLG3 DLG3-AS1 DLG4 DLG5 DLGAP1 DLGAP1-AS3 DLGAP1-AS6 DLGAP2 DLGAP3 DLGAP4 DLGAP4-AS1 DLGAP5 DLK2 DLL1 DLL3 DLL4 DLST DLX1 DLX2 DLX2-DT DLX3 DLX4
DLX5 DLX6 DMAC1 DMAC2 DMAC2L DMAP1 DMC1 DMD DMGDH DMKN DMP1 DMP1-AS1 DMPK DMRT1 DMRT2 DMRT3 DMRTA1 DMRTA2 DMTF1 DMTF1-AS1 DMTN DMWD DMXL1 DMXL2 DNA2
DNAAF1 DNAAF10 DNAAF11 DNAAF11P1 DNAAF19 DNAAF2 DNAAF3 DNAAF3-AS1 DNAAF4 DNAAF4-CCPG1 DNAAF5 DNAAF6 DNAAF8 DNAAF9 DNAH1 DNAH10 DNAH11 DNAH12 DNAH14 DNAH17 DNAH2 DNAH3 DNAH5 DNAH6 DNAH7
DNAH8 DNAI1 DNAI3 DNAI4 DNAI7 DNAJA1 DNAJA2 DNAJA2-DT DNAJA3 DNAJA4 DNAJA4-DT DNAJB1 DNAJB11 DNAJB12 DNAJB13 DNAJB14 DNAJB2 DNAJB4 DNAJB5 DNAJB5-DT DNAJB5P1 DNAJB6 DNAJB6P6 DNAJB7 DNAJB9
DNAJC1 DNAJC10 DNAJC11 DNAJC12 DNAJC13 DNAJC14 DNAJC15 DNAJC16 DNAJC17 DNAJC18 DNAJC19 DNAJC2 DNAJC21 DNAJC22 DNAJC24 DNAJC25 DNAJC25-GNG10 DNAJC27 DNAJC27-AS1 DNAJC28 DNAJC3 DNAJC3-DT DNAJC30 DNAJC4 DNAJC5
DNAJC5B DNAJC6 DNAJC7 DNAJC8 DNAJC9 DNAJC9-AS1 DNAL1 DNAL4 DNALI1 DNASE1 DNASE1L1 DNASE1L2 DNASE1L3 DNASE2 DNASE2B DND1 DNER DNHD1 DNLZ DNM1 DNM1L DNM1P17 DNM2 DNM3 DNMBP
DNMBP-AS1 DNMT1 DNMT3A DNMT3B DNPEP DNPEP-AS1 DNPH1 DNTTIP1 DNTTIP2 DOC2A DOC2B DOCK1 DOCK10 DOCK11 DOCK2 DOCK3 DOCK4 DOCK5 DOCK6 DOCK7 DOCK7-DT DOCK8 DOCK9 DOHH DOK1
DOK3 DOK4 DOK5 DOK6 DOK7 DOLK DOLPP1 DONSON DOP1A DOP1B DORIP1 DOT1L DOT1L-AS1 DPAGT1 DPCD DPEP1 DPEP2 DPF1 DPF2 DPF3 DPH1 DPH2 DPH3 DPH3P2 DPH5
DPH5-DT DPH6 DPH6-DT DPH7 DPM1 DPM2 DPM3 DPP10 DPP10-AS1 DPP3 DPP4 DPP6 DPP7 DPP8 DPP9 DPPA2 DPPA3P7 DPRXP3 DPRXP4 DPT DPY19L1 DPY19L2 DPY19L2P1 DPY19L2P2 DPY19L2P3
DPY19L3 DPY19L3-DT DPY19L4 DPY19L4P2 DPY30 DPYD DPYS DPYSL2 DPYSL3 DPYSL4 DR1 DRAM1 DRAM1-AS1 DRAM2 DRAP1 DRAXIN DRC1 DRC10 DRC11 DRC11L DRC12 DRC2 DRC3 DRC4 DRC5
DRC7 DRC8 DRC9 DRD1 DRD3 DRD4 DRG1 DRG2 DROSHA DSC3 DSCAM-AS1 DSCAML1 DSCC1 DSCR4 DSCR8 DSCR9 DSE DSEL DSEL-AS1 DSG1-AS1 DSG2 DSN1 DSP DSP-AS1 DSPP
DST DSTN DSTYK DTD1 DTD2 DTHD1 DTL DTNA DTNA-AS1 DTNB DTNBP1 DTWD1 DTWD2 DTX2 DTX3 DTX3L DTX4 DTYMK DUBR DUOX1 DUOX2 DUS1L DUS2 DUS3L DUS4L
DUSP1 DUSP10 DUSP11 DUSP12 DUSP13B DUSP14 DUSP15 DUSP16 DUSP18 DUSP19 DUSP2 DUSP22 DUSP23 DUSP26 DUSP28 DUSP3 DUSP4 DUSP5 DUSP6 DUSP7 DUSP8 DUSP9 DUT DUT-AS1 DUTP3
DUX4L16 DUX4L17 DUX4L18 DUX4L26 DUX4L34 DUXAP11 DVL1 DVL2 DVL3 DXO DYM DYM-AS1 DYNAP DYNC1H1 DYNC1I1 DYNC1I2 DYNC1LI1 DYNC1LI2 DYNC1LI2-DT DYNC2H1 DYNC2I1 DYNC2I2 DYNC2LI1 DYNLL1 DYNLL1P6
DYNLL2 DYNLL2-DT DYNLRB1 DYNLRB2 DYNLT1 DYNLT2 DYNLT2B DYNLT3 DYNLT4 DYNLT5 DYRK1A DYRK1B DYRK2 DYRK3 DYRK3-AS1 DYRK4 DYSF DZANK1 DZIP1 DZIP1L DZIP3 E2F1 E2F2 E2F3 E2F4
E2F5 E2F6 E2F7 E2F8 E4F1 EAF1 EAF2 EAPP EARS2 EBAG9 EBF1 EBF2 EBF3 EBF4 EBI3 EBLN2 EBLN3P EBNA1BP2 EBP EBPL ECD ECE1 ECE1-AS1 ECE2 ECEL1P2
ECH1 ECHDC1 ECHDC2 ECHDC3 ECHS1 ECI1 ECI1-AS1 ECI2 ECI2-DT ECM1 ECM2 ECPAS ECSIT ECT2 ECT2L EDA2R EDAR EDARADD EDC3 EDC4 EDDM13 EDEM1 EDEM2 EDEM3 EDF1
EDIL3 EDIL3-DT EDN1 EDN2 EDN3 EDNRA EDRF1 EDRF1-AS1 EDRF1-DT EEA1 EED EEF1A1 EEF1A1P23 EEF1A1P25 EEF1A1P35 EEF1A1P36 EEF1A1P4 EEF1A1P45 EEF1A1P8 EEF1A2 EEF1AKMT1 EEF1AKMT2 EEF1AKMT3 EEF1B2 EEF1D
EEF1DP1 EEF1DP5 EEF1E1 EEF1G EEF1GP3 EEF1GP4 EEF2 EEF2K EEF2KMT EEFSEC EEIG1 EEIG2 EEPD1 EFCAB10 EFCAB10-AS1 EFCAB11 EFCAB12 EFCAB13 EFCAB14 EFCAB3 EFCAB5 EFCAB6 EFCAB6-DT EFCAB7 EFEMP1
EFEMP2 EFHB EFHC1 EFHD1 EFHD2 EFL1 EFNA1 EFNA2 EFNA3 EFNA4 EFNA4-EFNA3 EFNA5 EFNB1 EFNB2 EFNB3 EFR3A EFR3B EFS EFTUD2 EGF EGFL7 EGFL8 EGFLAM EGFLAM-AS2 EGFLAM-AS5
EGFR EGLN1 EGLN2 EGLN3 EGOT EGR1 EGR2 EGR3 EGR4 EHBP1 EHBP1L1 EHD1 EHD2 EHD3 EHD4 EHD4-AS1 EHF EHHADH EHHADH-AS1 EHMT1 EHMT2 EHMT2-AS1 EI24 EID1 EID2B
EID3 EIF1 EIF1AD EIF1AX EIF1AX-AS1 EIF1AY EIF1B EIF2A EIF2AK1 EIF2AK2 EIF2AK3 EIF2AK3-AS1 EIF2AK3-DT EIF2AK4 EIF2AP4 EIF2B1 EIF2B2 EIF2B3 EIF2B4 EIF2B5 EIF2D EIF2S1 EIF2S2 EIF2S3 EIF3A
EIF3B EIF3D EIF3E EIF3F EIF3FP2 EIF3G EIF3H EIF3I EIF3J EIF3J-DT EIF3K EIF3L EIF3LP3 EIF3M EIF4A1 EIF4A1P7 EIF4A2 EIF4A3 EIF4B EIF4BP5 EIF4E EIF4E1B EIF4E2 EIF4E3 EIF4EBP1
EIF4EBP2 EIF4EBP3 EIF4ENIF1 EIF4G1 EIF4G2 EIF4G3 EIF4H EIF5 EIF5A EIF5A2 EIF5B EIF6 EIPR1 ELAC1 ELAC2 ELANE ELAPOR1 ELAPOR2 ELAVL1 ELAVL2 ELF1 ELF2 ELF3 ELF4 ELF5
ELFN1 ELFN1-AS1 ELFN2 ELK1 ELK2AP ELK3 ELK4 ELL ELL2 ELL2P3 ELL3 ELMO1 ELMO2 ELMO2P1 ELMO3 ELMOD1 ELMOD2 ELMOD3 ELN ELN-AS1 ELOA ELOA-AS1 ELOB ELOC ELOCP18
ELOCP31 ELOF1 ELOVL1 ELOVL2 ELOVL2-AS1 ELOVL3 ELOVL4 ELOVL5 ELOVL6 ELOVL7 ELP1 ELP2 ELP3 ELP4 ELP4-AS1 ELP5 ELP6 ELSPBP1 EMB EMBP1 EMC1 EMC1-AS1 EMC10 EMC2 EMC3
EMC4 EMC6 EMC7 EMC8 EMC9 EMD EME1 EME2 EMG1 EMG1-1 EMILIN1 EMILIN2 EML1 EML2 EML2-AS1 EML3 EML4 EML5 EML6 EMP1 EMP2 EMP3 EMSY EMSY-DT EMX1
EMX2 EMX2OS EN2 EN2-DT ENAH ENAM ENC1 ENDOD1 ENDOG ENDOU ENDOV ENG ENGASE ENKD1 ENKUR ENO1 ENO1-AS1 ENO2 ENO3 ENO4 ENOPH1 ENOSF1 ENOX1 ENOX2 ENPP1
ENPP2 ENPP3 ENPP4 ENPP5 ENSA ENSAP1 ENSG00000004866 ENSG00000063587 ENSG00000064489 ENSG00000069712 ENSG00000093100 ENSG00000100101 ENSG00000105793 ENSG00000105889 ENSG00000106540 ENSG00000111671 ENSG00000111780 ENSG00000111850 ENSG00000112541 ENSG00000115239 ENSG00000116957 ENSG00000119812 ENSG00000120341 ENSG00000120709 ENSG00000122043
ENSG00000123009 ENSG00000124097 ENSG00000124224 ENSG00000124593 ENSG00000125695 ENSG00000126861 ENSG00000130201 ENSG00000130703 ENSG00000132204 ENSG00000132832 ENSG00000133808 ENSG00000133961 ENSG00000137843 ENSG00000139323 ENSG00000139656 ENSG00000140650 ENSG00000141858 ENSG00000141979 ENSG00000144455 ENSG00000144785 ENSG00000145075 ENSG00000145391 ENSG00000145979 ENSG00000146147 ENSG00000146521
ENSG00000148362 ENSG00000149557 ENSG00000150526 ENSG00000151067 ENSG00000151327 ENSG00000151611 ENSG00000152926 ENSG00000154874 ENSG00000155070 ENSG00000156273 ENSG00000158169 ENSG00000158747 ENSG00000159216 ENSG00000159239 ENSG00000159247 ENSG00000159712 ENSG00000162840 ENSG00000163156 ENSG00000163602 ENSG00000164053 ENSG00000165121 ENSG00000166272 ENSG00000166848 ENSG00000167459 ENSG00000167774
ENSG00000167807 ENSG00000168129 ENSG00000168746 ENSG00000168852 ENSG00000169084 ENSG00000169093 ENSG00000169253 ENSG00000170688 ENSG00000170919 ENSG00000171570 ENSG00000171714 ENSG00000172014 ENSG00000172912 ENSG00000173366 ENSG00000173867 ENSG00000174325 ENSG00000174680 ENSG00000174840 ENSG00000175170 ENSG00000175741 ENSG00000175779 ENSG00000176124 ENSG00000176222 ENSG00000176378 ENSG00000176510
ENSG00000176654 ENSG00000176659 ENSG00000176700 ENSG00000176882 ENSG00000176912 ENSG00000176933 ENSG00000176998 ENSG00000177337 ENSG00000177738 ENSG00000177822 ENSG00000178457 ENSG00000178636 ENSG00000178734 ENSG00000178882 ENSG00000179038 ENSG00000179082 ENSG00000179101 ENSG00000179141 ENSG00000179277 ENSG00000179342 ENSG00000179362 ENSG00000179420 ENSG00000179899 ENSG00000180019 ENSG00000180071
ENSG00000180385 ENSG00000180867 ENSG00000181135 ENSG00000181222 ENSG00000181355 ENSG00000182057 ENSG00000182109 ENSG00000182257 ENSG00000182621 ENSG00000182912 ENSG00000182921 ENSG00000183055 ENSG00000183122 ENSG00000183148 ENSG00000183308 ENSG00000183514 ENSG00000183674 ENSG00000183929 ENSG00000184012 ENSG00000184220 ENSG00000184414 ENSG00000184523 ENSG00000184617 ENSG00000185168 ENSG00000186047
ENSG00000186076 ENSG00000186184 ENSG00000186301 ENSG00000186369 ENSG00000186448 ENSG00000186493 ENSG00000186676 ENSG00000186854 ENSG00000187172 ENSG00000187534 ENSG00000187536 ENSG00000187653 ENSG00000187695 ENSG00000187812 ENSG00000187999 ENSG00000188002 ENSG00000188086 ENSG00000188185 ENSG00000188223 ENSG00000188280 ENSG00000188365 ENSG00000188459 ENSG00000188828 ENSG00000189145 ENSG00000196085
ENSG00000196096 ENSG00000196295 ENSG00000196605 ENSG00000196656 ENSG00000196661 ENSG00000196741 ENSG00000196826 ENSG00000196951 ENSG00000197099 ENSG00000197182 ENSG00000197254 ENSG00000197536 ENSG00000197670 ENSG00000197912 ENSG00000197943 ENSG00000198106 ENSG00000198406 ENSG00000198454 ENSG00000198788 ENSG00000198948 ENSG00000199906 ENSG00000199927 ENSG00000199975 ENSG00000200084 ENSG00000200304
ENSG00000200814 ENSG00000200895 ENSG00000201078 ENSG00000201458 ENSG00000201592 ENSG00000201600 ENSG00000201715 ENSG00000201882 ENSG00000202093 ENSG00000202217 ENSG00000202360 ENSG00000203307 ENSG00000203321 ENSG00000203363 ENSG00000203435 ENSG00000203441 ENSG00000203497 ENSG00000203546 ENSG00000203647 ENSG00000203648 ENSG00000203706 ENSG00000203709 ENSG00000203761 ENSG00000203804 ENSG00000204003
ENSG00000204011 ENSG00000204055 ENSG00000204060 ENSG00000204183 ENSG00000204188 ENSG00000204194 ENSG00000204253 ENSG00000204293 ENSG00000204365 ENSG00000204399 ENSG00000204403 ENSG00000204528 ENSG00000204529 ENSG00000204670 ENSG00000204685 ENSG00000204709 ENSG00000204860 ENSG00000205105 ENSG00000205361 ENSG00000205464 ENSG00000205534 ENSG00000205579 ENSG00000205622 ENSG00000205625 ENSG00000205682
ENSG00000205754 ENSG00000205794 ENSG00000205822 ENSG00000206120 ENSG00000206145 ENSG00000206417 ENSG00000206549 ENSG00000206702 ENSG00000206828 ENSG00000206832 ENSG00000207922 ENSG00000212127 ENSG00000212371 ENSG00000212743 ENSG00000212789 ENSG00000212829 ENSG00000212978 ENSG00000213003 ENSG00000213025 ENSG00000213026 ENSG00000213032 ENSG00000213033 ENSG00000213060 ENSG00000213061 ENSG00000213076
ENSG00000213087 ENSG00000213148 ENSG00000213160 ENSG00000213170 ENSG00000213178 ENSG00000213194 ENSG00000213204 ENSG00000213228 ENSG00000213234 ENSG00000213236 ENSG00000213253 ENSG00000213260 ENSG00000213264 ENSG00000213277 ENSG00000213279 ENSG00000213297 ENSG00000213310 ENSG00000213406 ENSG00000213452 ENSG00000213455 ENSG00000213549 ENSG00000213569 ENSG00000213590 ENSG00000213594 ENSG00000213630
ENSG00000213642 ENSG00000213673 ENSG00000213703 ENSG00000213711 ENSG00000213713 ENSG00000213721 ENSG00000213770 ENSG00000213772 ENSG00000213783 ENSG00000213786 ENSG00000213875 ENSG00000213888 ENSG00000213904 ENSG00000213946 ENSG00000213997 ENSG00000214041 ENSG00000214051 ENSG00000214106 ENSG00000214111 ENSG00000214121 ENSG00000214145 ENSG00000214161 ENSG00000214189 ENSG00000214243 ENSG00000214264
ENSG00000214265 ENSG00000214283 ENSG00000214288 ENSG00000214289 ENSG00000214298 ENSG00000214347 ENSG00000214354 ENSG00000214425 ENSG00000214439 ENSG00000214460 ENSG00000214533 ENSG00000214534 ENSG00000214546 ENSG00000214559 ENSG00000214581 ENSG00000214593 ENSG00000214646 ENSG00000214669 ENSG00000214743 ENSG00000214759 ENSG00000214796 ENSG00000214826 ENSG00000214890 ENSG00000214900 ENSG00000214999
ENSG00000215049 ENSG00000215057 ENSG00000215067 ENSG00000215110 ENSG00000215124 ENSG00000215146 ENSG00000215154 ENSG00000215156 ENSG00000215158 ENSG00000215177 ENSG00000215237 ENSG00000215296 ENSG00000215311 ENSG00000215367 ENSG00000215380 ENSG00000215440 ENSG00000215447 ENSG00000215448 ENSG00000215452 ENSG00000215464 ENSG00000215478 ENSG00000215483 ENSG00000215486 ENSG00000215493 ENSG00000215586
ENSG00000215790 ENSG00000215800 ENSG00000215838 ENSG00000215864 ENSG00000215878 ENSG00000215893 ENSG00000215905 ENSG00000215909 ENSG00000216324 ENSG00000216331 ENSG00000216364 ENSG00000216378 ENSG00000216621 ENSG00000216624 ENSG00000216657 ENSG00000216775 ENSG00000216906 ENSG00000216966 ENSG00000217004 ENSG00000217041 ENSG00000217078 ENSG00000217314 ENSG00000217330 ENSG00000217372 ENSG00000217408
ENSG00000217447 ENSG00000217539 ENSG00000217557 ENSG00000217585 ENSG00000217643 ENSG00000217801 ENSG00000217825 ENSG00000217862 ENSG00000218018 ENSG00000218143 ENSG00000218175 ENSG00000218180 ENSG00000218198 ENSG00000218213 ENSG00000218261 ENSG00000218274 ENSG00000218300 ENSG00000218483 ENSG00000218574 ENSG00000218586 ENSG00000218682 ENSG00000218748 ENSG00000218749 ENSG00000218976 ENSG00000218986
ENSG00000218996 ENSG00000219027 ENSG00000219039 ENSG00000219163 ENSG00000219222 ENSG00000219273 ENSG00000219274 ENSG00000219491 ENSG00000219532 ENSG00000219582 ENSG00000219608 ENSG00000219653 ENSG00000219682 ENSG00000219703 ENSG00000219986 ENSG00000219992 ENSG00000219993 ENSG00000220139 ENSG00000220204 ENSG00000220291 ENSG00000220343 ENSG00000220378 ENSG00000220412 ENSG00000220446 ENSG00000220515
ENSG00000220540 ENSG00000220804 ENSG00000220960 ENSG00000221031 ENSG00000221514 ENSG00000221562 ENSG00000221857 ENSG00000221891 ENSG00000221990 ENSG00000222397 ENSG00000222515 ENSG00000222604 ENSG00000222736 ENSG00000223006 ENSG00000223039 ENSG00000223117 ENSG00000223282 ENSG00000223396 ENSG00000223401 ENSG00000223403 ENSG00000223421 ENSG00000223429 ENSG00000223436 ENSG00000223458 ENSG00000223473
ENSG00000223475 ENSG00000223478 ENSG00000223485 ENSG00000223488 ENSG00000223503 ENSG00000223505 ENSG00000223508 ENSG00000223519 ENSG00000223546 ENSG00000223559 ENSG00000223565 ENSG00000223599 ENSG00000223615 ENSG00000223617 ENSG00000223635 ENSG00000223653 ENSG00000223672 ENSG00000223714 ENSG00000223715 ENSG00000223721 ENSG00000223724 ENSG00000223725 ENSG00000223734 ENSG00000223741 ENSG00000223745
ENSG00000223749 ENSG00000223751 ENSG00000223768 ENSG00000223774 ENSG00000223791 ENSG00000223797 ENSG00000223799 ENSG00000223804 ENSG00000223812 ENSG00000223813 ENSG00000223815 ENSG00000223836 ENSG00000223838 ENSG00000223847 ENSG00000223867 ENSG00000223880 ENSG00000223896 ENSG00000223899 ENSG00000223908 ENSG00000223935 ENSG00000223986 ENSG00000224001 ENSG00000224012 ENSG00000224032 ENSG00000224040
ENSG00000224043 ENSG00000224063 ENSG00000224066 ENSG00000224067 ENSG00000224069 ENSG00000224071 ENSG00000224078 ENSG00000224082 ENSG00000224086 ENSG00000224087 ENSG00000224092 ENSG00000224093 ENSG00000224126 ENSG00000224134 ENSG00000224157 ENSG00000224161 ENSG00000224167 ENSG00000224187 ENSG00000224204 ENSG00000224207 ENSG00000224208 ENSG00000224220 ENSG00000224238 ENSG00000224260 ENSG00000224263
ENSG00000224307 ENSG00000224311 ENSG00000224312 ENSG00000224318 ENSG00000224321 ENSG00000224323 ENSG00000224344 ENSG00000224358 ENSG00000224361 ENSG00000224366 ENSG00000224367 ENSG00000224372 ENSG00000224407 ENSG00000224415 ENSG00000224418 ENSG00000224426 ENSG00000224427 ENSG00000224441 ENSG00000224447 ENSG00000224459 ENSG00000224467 ENSG00000224505 ENSG00000224510 ENSG00000224523 ENSG00000224547
ENSG00000224553 ENSG00000224556 ENSG00000224563 ENSG00000224579 ENSG00000224584 ENSG00000224589 ENSG00000224607 ENSG00000224611 ENSG00000224614 ENSG00000224616 ENSG00000224629 ENSG00000224647 ENSG00000224666 ENSG00000224667 ENSG00000224669 ENSG00000224671 ENSG00000224680 ENSG00000224689 ENSG00000224702 ENSG00000224713 ENSG00000224727 ENSG00000224758 ENSG00000224761 ENSG00000224764 ENSG00000224783
ENSG00000224786 ENSG00000224807 ENSG00000224834 ENSG00000224856 ENSG00000224888 ENSG00000224896 ENSG00000224897 ENSG00000224908 ENSG00000224933 ENSG00000224943 ENSG00000224967 ENSG00000224988 ENSG00000225018 ENSG00000225026 ENSG00000225039 ENSG00000225046 ENSG00000225067 ENSG00000225069 ENSG00000225078 ENSG00000225082 ENSG00000225138 ENSG00000225173 ENSG00000225185 ENSG00000225192 ENSG00000225205
ENSG00000225216 ENSG00000225234 ENSG00000225259 ENSG00000225264 ENSG00000225302 ENSG00000225331 ENSG00000225336 ENSG00000225355 ENSG00000225358 ENSG00000225385 ENSG00000225392 ENSG00000225398 ENSG00000225401 ENSG00000225402 ENSG00000225407 ENSG00000225416 ENSG00000225422 ENSG00000225442 ENSG00000225446 ENSG00000225448 ENSG00000225473 ENSG00000225486 ENSG00000225506 ENSG00000225511 ENSG00000225513
ENSG00000225549 ENSG00000225558 ENSG00000225591 ENSG00000225639 ENSG00000225642 ENSG00000225675 ENSG00000225678 ENSG00000225712 ENSG00000225719 ENSG00000225720 ENSG00000225726 ENSG00000225727 ENSG00000225730 ENSG00000225739 ENSG00000225742 ENSG00000225746 ENSG00000225760 ENSG00000225762 ENSG00000225774 ENSG00000225779 ENSG00000225795 ENSG00000225806 ENSG00000225807 ENSG00000225808 ENSG00000225813
ENSG00000225816 ENSG00000225850 ENSG00000225864 ENSG00000225870 ENSG00000225880 ENSG00000225914 ENSG00000225920 ENSG00000225931 ENSG00000225935 ENSG00000225938 ENSG00000225940 ENSG00000225969 ENSG00000225975 ENSG00000225978 ENSG00000225979 ENSG00000225981 ENSG00000225990 ENSG00000226014 ENSG00000226025 ENSG00000226034 ENSG00000226040 ENSG00000226054 ENSG00000226074 ENSG00000226096 ENSG00000226133
ENSG00000226149 ENSG00000226186 ENSG00000226193 ENSG00000226200 ENSG00000226213 ENSG00000226239 ENSG00000226240 ENSG00000226243 ENSG00000226261 ENSG00000226263 ENSG00000226273 ENSG00000226284 ENSG00000226314 ENSG00000226330 ENSG00000226338 ENSG00000226355 ENSG00000226363 ENSG00000226386 ENSG00000226394 ENSG00000226396 ENSG00000226412 ENSG00000226419 ENSG00000226435 ENSG00000226440 ENSG00000226441
ENSG00000226445 ENSG00000226455 ENSG00000226461 ENSG00000226472 ENSG00000226510 ENSG00000226520 ENSG00000226522 ENSG00000226557 ENSG00000226570 ENSG00000226580 ENSG00000226592 ENSG00000226604 ENSG00000226636 ENSG00000226652 ENSG00000226659 ENSG00000226664 ENSG00000226747 ENSG00000226756 ENSG00000226767 ENSG00000226790 ENSG00000226803 ENSG00000226804 ENSG00000226819 ENSG00000226822 ENSG00000226840
ENSG00000226853 ENSG00000226856 ENSG00000226859 ENSG00000226864 ENSG00000226886 ENSG00000226900 ENSG00000226912 ENSG00000226942 ENSG00000226944 ENSG00000226952 ENSG00000226964 ENSG00000226965 ENSG00000226972 ENSG00000227004 ENSG00000227014 ENSG00000227028 ENSG00000227036 ENSG00000227038 ENSG00000227062 ENSG00000227068 ENSG00000227072 ENSG00000227078 ENSG00000227096 ENSG00000227110 ENSG00000227118
ENSG00000227141 ENSG00000227175 ENSG00000227176 ENSG00000227177 ENSG00000227179 ENSG00000227181 ENSG00000227195 ENSG00000227203 ENSG00000227227 ENSG00000227236 ENSG00000227243 ENSG00000227245 ENSG00000227248 ENSG00000227295 ENSG00000227304 ENSG00000227313 ENSG00000227376 ENSG00000227379 ENSG00000227383 ENSG00000227398 ENSG00000227406 ENSG00000227432 ENSG00000227436 ENSG00000227438 ENSG00000227454
ENSG00000227482 ENSG00000227486 ENSG00000227492 ENSG00000227499 ENSG00000227508 ENSG00000227509 ENSG00000227511 ENSG00000227514 ENSG00000227540 ENSG00000227543 ENSG00000227589 ENSG00000227632 ENSG00000227634 ENSG00000227663 ENSG00000227671 ENSG00000227702 ENSG00000227706 ENSG00000227710 ENSG00000227722 ENSG00000227747 ENSG00000227755 ENSG00000227766 ENSG00000227775 ENSG00000227776 ENSG00000227785
ENSG00000227790 ENSG00000227799 ENSG00000227803 ENSG00000227813 ENSG00000227832 ENSG00000227835 ENSG00000227836 ENSG00000227857 ENSG00000227887 ENSG00000227905 ENSG00000227910 ENSG00000227925 ENSG00000227934 ENSG00000227938 ENSG00000227945 ENSG00000227946 ENSG00000227952 ENSG00000227953 ENSG00000227959 ENSG00000227962 ENSG00000228007 ENSG00000228015 ENSG00000228027 ENSG00000228043 ENSG00000228044
ENSG00000228050 ENSG00000228054 ENSG00000228065 ENSG00000228081 ENSG00000228095 ENSG00000228098 ENSG00000228122 ENSG00000228143 ENSG00000228144 ENSG00000228146 ENSG00000228158 ENSG00000228169 ENSG00000228175 ENSG00000228201 ENSG00000228209 ENSG00000228234 ENSG00000228236 ENSG00000228238 ENSG00000228242 ENSG00000228261 ENSG00000228265 ENSG00000228274 ENSG00000228285 ENSG00000228288 ENSG00000228293
ENSG00000228318 ENSG00000228322 ENSG00000228323 ENSG00000228327 ENSG00000228328 ENSG00000228350 ENSG00000228352 ENSG00000228393 ENSG00000228404 ENSG00000228420 ENSG00000228426 ENSG00000228430 ENSG00000228432 ENSG00000228437 ENSG00000228445 ENSG00000228450 ENSG00000228459 ENSG00000228477 ENSG00000228481 ENSG00000228485 ENSG00000228504 ENSG00000228507 ENSG00000228512 ENSG00000228530 ENSG00000228548
ENSG00000228572 ENSG00000228589 ENSG00000228616 ENSG00000228624 ENSG00000228626 ENSG00000228643 ENSG00000228657 ENSG00000228667 ENSG00000228670 ENSG00000228683 ENSG00000228687 ENSG00000228695 ENSG00000228700 ENSG00000228702 ENSG00000228709 ENSG00000228737 ENSG00000228750 ENSG00000228782 ENSG00000228791 ENSG00000228801 ENSG00000228807 ENSG00000228810 ENSG00000228814 ENSG00000228839 ENSG00000228903
ENSG00000228917 ENSG00000228918 ENSG00000228933 ENSG00000228948 ENSG00000228956 ENSG00000228963 ENSG00000228998 ENSG00000228999 ENSG00000229007 ENSG00000229016 ENSG00000229036 ENSG00000229052 ENSG00000229068 ENSG00000229081 ENSG00000229083 ENSG00000229101 ENSG00000229106 ENSG00000229112 ENSG00000229131 ENSG00000229140 ENSG00000229152 ENSG00000229167 ENSG00000229172 ENSG00000229182 ENSG00000229204
ENSG00000229217 ENSG00000229228 ENSG00000229249 ENSG00000229256 ENSG00000229282 ENSG00000229288 ENSG00000229291 ENSG00000229294 ENSG00000229299 ENSG00000229325 ENSG00000229334 ENSG00000229338 ENSG00000229357 ENSG00000229358 ENSG00000229388 ENSG00000229389 ENSG00000229399 ENSG00000229400 ENSG00000229401 ENSG00000229407 ENSG00000229435 ENSG00000229436 ENSG00000229440 ENSG00000229447 ENSG00000229466
ENSG00000229473 ENSG00000229498 ENSG00000229530 ENSG00000229539 ENSG00000229559 ENSG00000229582 ENSG00000229585 ENSG00000229593 ENSG00000229608 ENSG00000229609 ENSG00000229625 ENSG00000229647 ENSG00000229652 ENSG00000229666 ENSG00000229668 ENSG00000229672 ENSG00000229693 ENSG00000229694 ENSG00000229704 ENSG00000229715 ENSG00000229717 ENSG00000229742 ENSG00000229751 ENSG00000229758 ENSG00000229761

Factor: NR3C1 (nuclear receptor subfamily 3 group C member 1)
